WH1/EVH1 domain
Homo sapiens, Harmonizome dataset InterPro Predicted Protein Domain Annotations

Link: https://www.ebi.ac.uk/interpro/entry/IPR000697
Set type: protein domain
Association: protein-protein domain associations by sequence similarity to domain signatures
Measurement: association by computational motif search

Genes (11):
- ENAH (ENAH actin regulator)
- EVL (Enah/Vasp-like)
- HOMER1 (homer scaffold protein 1)
- HOMER2 (homer scaffold protein 2)
- HOMER3 (homer scaffold protein 3)
- SPRED1 (sprouty related EVH1 domain containing 1)
- SPRED2 (sprouty related EVH1 domain containing 2)
- SPRED3 (sprouty related EVH1 domain containing 3)
- VASP (vasodilator stimulated phosphoprotein)
- WAS (WASP actin nucleation promoting factor)
- WASL (WASP like actin nucleation promoting factor)
